# cysteine-type endopeptidase activator activity

Organism: Macaca mulatta
Source: Gene Ontology annotations
Aspect: molecular function
Evidence codes: IBA biological aspect of ancestor; IEA electronic annotation

Binds to and increases the activity of a cysteine-type endopeptidase.

Genes annotated directly (3):
- AIM2 (absent in melanoma 2): enables, IEA
- MEN1 (menin 1): enables, IEA
- NLRP1 (NLR family pyrin domain containing 1): enables, IBA; IEA

Genes annotated directly: enables, IBA (5):
- BAD (BCL2 associated agonist of cell death)
- CFLAR (CASP8 and FADD like apoptosis regulator)
- LOC718576
- LOC718594 (caspase recruitment domain-containing protein 8)
- PYCARD (PYD and CARD domain containing)

Identifier: GO:0140608
Parent terms: is a endopeptidase activator activity
